TG(22:0/20:1(11Z)/20:1(11Z))
Homo sapiens, Harmonizome dataset HMDB Metabolites of Enzymes

Link: http://www.hmdb.ca/metabolites/HMDB46537
Set type: metabolite
Association: protein-metabolite associations by manual literature curation
Measurement: association by literature curation

Genes (34):
CETP, LIPC, LIPE, APOB, MOGAT1, DGAT1, CEL, LIPA, CPT2, CES1, PLB1, APOE, MTTP, PNPLA4, APOC3, PNLIP, PNLIPRP2, P4HB, PNLIPRP1, CPT1B, SLC27A1, LIPG, CPT1A, PNPLA3, APOA1,
CD36, DGAT2, LIPF, APOA4, LPL, MGLL, MOGAT2, APOA5, MOGAT3
